sae1
Homo sapiens, Harmonizome dataset GeneRIF Biological Term Annotations

SUMO1 activating enzyme subunit 1. Posttranslational modification of proteins by the addition of the small protein SUMO (see SUMO1; MIM 601912), or sumoylation, regulates protein structure and intracellular localization. SAE1 and UBA2 (MIM 613295) form a heterodimer that functions as a SUMO-activating enzyme for the sumoylation of proteins (Okuma et al., 1999 [PubMed 9920803]).[supplied by OMIM, Mar 2010] (NCBI Entrez Gene Database, 10055)

Set type: biological term
Association: gene-biological term associations from literature-supported statements describing functions of genes
Measurement: association by literature curation

Genes (3):
MYC, SAE1, UBA2
